Organism: Mus musculus
Source: Gene Ontology annotations
Aspect: biological process
Evidence codes: IMP mutant phenotype

Genes annotated directly (1):
- Ptprc (protein tyrosine phosphatase receptor type C): involved in, IMP PMID:8692271

Further genes annotated to more specific terms (33):
- Ada (adenosine deaminase)
- Bcl10 (B cell leukemia/lymphoma 10)
- Btrc (beta-transducin repeat containing protein)
- Card11 (caspase recruitment domain family, member 11)
- Ccr7 (C-C motif chemokine receptor 7)
- Cd226 (CD226 antigen)
- Cd28 (CD28 antigen)
- Cd80 (CD80 antigen)
- Cd81 (CD81 antigen)
- Cd86 (CD86 antigen)
- Cmtm3 (CKLF-like MARVEL transmembrane domain containing 3)
- Cyld (CYLD lysine 63 deubiquitinase)
- Dusp22 (dual specificity phosphatase 22)
- Fcer1g (Fc receptor, IgE, high affinity I, gamma polypeptide)
- Foxp1 (forkhead box P1)
- Ikbkg (inhibitor of kappaB kinase gamma)
- Kcnn4 (potassium intermediate/small conductance calcium-activated channel, subfamily N, member 4)
- Lipa (lipase A, lysosomal acid type)
- Nectin2 (nectin cell adhesion molecule 2)
- Nfam1 (Nfat activating molecule with ITAM motif 1)
- Prkch (protein kinase C, eta)
- Prkd2 (protein kinase D2)
- Rab29 (RAB29, member RAS oncogene family)
- Rela (Rela proto-oncogene, NFKB subunit)
- Rps3 (ribosomal protein S3)
- Slc39a10 (solute carrier family 39 (zinc transporter), member 10)
- Stap1 (signal transducing adaptor family member 1)
- Taok3 (TAO kinase 3)
- Tespa1 (thymocyte expressed, positive selection associated 1)
- Trat1 (T cell receptor associated transmembrane adaptor 1)
- Ubr2 (ubiquitin protein ligase E3 component n-recognin 2)
- Usp12 (ubiquitin specific peptidase 12)
- Usp46 (ubiquitin specific peptidase 46)

GO term: positive regulation of antigen receptor-mediated signaling pathway
Any process that activates or increases the frequency, rate or extent of signaling pathways initiated by the cross-linking of an antigen receptor on a B- or T cell.
Identifier: GO:0050857
Synonyms: positive regulation of antigen receptor mediated signalling pathway; up regulation of antigen receptor-mediated signaling pathway; up-regulation of antigen receptor-mediated signaling pathway; upregulation of antigen receptor-mediated signaling pathway
Parent terms: is a positive regulation of signal transduction; is a positive regulation of immune response; is a regulation of antigen receptor-mediated signaling pathway
Regulates: positively regulates antigen receptor-mediated signaling pathway
Child terms with annotated genes: positive regulation of B cell receptor signaling pathway (7); positive regulation of T cell receptor signaling pathway (27)
